Disease: Hemolysis (disorder)
Species: Homo sapiens
Database: DisGeNET, all sources
UMLS: C0019054
Class: Pathologic Function

Score 0.3 or more (6):
ATP7A, G6PD, HMOX1, HP, SOD1, SLC40A1
